# PMC2168342__F7

Organism: Homo sapiens
Source: Harmonizome dataset PFOCR Pathway Figure Associations 2024
Set type: pathway
Association: protein-pathway associations extracted from figures in published literature
Measurement: association by literature curation

Matrilysin and stromelysin-2 differentially control apoptotic transcriptional response (Pathway Figure Optical Character Recognition, )

Genes (56):
RIPK1, PIK3R1, BMF, GSK3B, IRAK3, ERCC2, SPHK1, RAD21, RARG, BIRC3, VEGFA, HSPA1B, TP53, CASP4, LITAF, MAP3K7, YWHAG, MUC2, BCL10, IL6, BCL2, DDIT3, HIPK3, CASP7, FAS,
MMP10, FADD, DIABLO, PTEN, DIDO1, NGFR, RARB, STAT5B, CASP3, CARD10, CASP12, TNF, PEA15, BAG3, IRAK2, IGFBP3, RHOA, HIF1A, APP, MYC, CSF2, SOD1, RIPK2, SIVA1, UNC5B,
CFLAR, BAD, HIPK2, BTG1, HTRA2, RHOB

Study: PMC2168342
Link: https://pfocr.wikipathways.org/figures/PMC2168342__F7.html
